Organism: Homo sapiens
Source: Enrichr library GO Biological Process 2026
Set type: genes annotated to a Gene Ontology biological process
Resource: http://www.geneontology.org/

Genes (12):
NLRP10, CARD9, IL23R, SMAD7, PRKCQ, CLEC7A, IL12RB1, IL12B, BATF, IL23A, JUNB, CLEC6A

Gene set: Regulation of T-helper 17 Type Immune Response (GO:2000316)
